Organism: Homo sapiens
Source: Enrichr library DepMap CRISPR GeneDependency CellLines 2023
Set type: genes whose CRISPR knockout reduces the fitness of a cancer cell line
Resource: https://depmap.org/

Genes (435):
ABHD11, ACHE, AMBRA1, ANKRD17, ANKRD49, ARF1, ARF6, ARHGAP21, ARHGEF7, ARID1A, ARMC10, ARPC2, ASCC3, ASPM, ATP5MG, ATP6V0E1, ATXN2L, AVPR1A, BAZ1B, BCAP31, BRAF, BRI3, BRK1, BRMS1, C10orf95,
C16orf86, C17orf58, C18ORF21, C1orf122, C8orf33, CA5A, CAB39, CACNB3, CAD, CAMLG, CASC3, CBLL1, CC2D1B, CCDC12, CCDC6, CCP110, CDC42SE1, CDK6, CDK8, CEP131, CFAP57, CHMP1A, CHTOP, CITED4, CKS2,
CNOT11, CNOT2, CNOT9, CNPY4, COL26A1, CPAMD8, CRAMP1, CSDE1, CTAGE9, CTDNEP1, CTTN, CYC1, CZIB, DAZAP1, DCP2, DENND4A, DHX29, DHX30, DICER1, DLG5, DLGAP5, DNAJA1, DNAJB6, DNAJC13, DOCK5,
DOLK, DPY19L2, DYNLT4, EDC4, EEF1A1, EFR3A, EHMT2, EIPR1, EMC1, EMC4, ENPP7, EPG5, ERBB2, ERBB3, EXT1, EXT2, EXTL3, FADD, FAM120A, FBLIM1, FBXO11, FBXO42, FCGR1A, FERMT3, FGF19,
FGF4, FGFR2, FOSL1, FOXK1, FOXO3, FRS2, FZR1, GAB1, GCN1, GET1, GGNBP2, GGT1, GIGYF1, GJC3, GMNN, GNAI2, GNAI3, GRHL2, GTF3C6, GTSE1, GUCA2A, H1-2, H2AC7, H2BC26, H2BC3,
H3C11, H4C1, HAPLN2, HDGFL2, HECTD1, HEXIM1, HSBP1, HSF1, HUS1, ICMT, IDH3A, IER3IP1, IFT22, IGF1R, IGHMBP2, IKBKG, ILK, IMPDH2, INHBE, INS, INTS10, INTS14, INTS15, INTS4, IRS2,
ITGA3, ITGAV, ITGB1, JAG1, JMJD6, JUN, JUNB, KAT2A, KATNB1, KCNJ9, KIAA2013, KIF18B, KIF22, KIF2C, KLF17, KLHDC8A, KLHL11, KMT2A, KMT5B, KNTC1, KRAS, KRT8, KRTAP21-1, KRTAP5-3, KRTAP5-9,
LAMTOR4, LCE1F, LCE2C, LCMT1, LCN10, LCN15, LCN6, LENG1, LENG8, LIN54, LMNB1, LMTK2, LRCH4, LRRC37A3, LSM12, LUC7L2, LYSMD1, MAEA, MAP1LC3B, MAP2K7, MAP3K11, MAP3K7, MAP4K2, MAPK1, MAPRE1,
MARCHF5, MARK2, MBD2, MBLAC1, MCCD1, MEAF6, MED10, MED24, MED25, MEMO1, MEN1, MGAT1, MGAT2, MPHOSPH8, MTA2, MXRA7, MYBL2, MYO9B, MZT2A, NCKAP1, NDE1, NDUFA5, NDUFB1, NFATC2IP, NFKBIA,
NFKBIE, NONO, NPM1, NR2C2AP, NRDC, NSMCE2, NUP58, NUTM2A, NYAP1, OR1E2, OST4, OTUD5, P2RY6, P3H1, PABIR1, PC, PCM1, PCNX3, PDCD5, PDCL, PDCL3, PDZK1IP1, PFDN4, PIGH, PIK3CA,
PIK3R2, PILRA, PKN2, PLCB3, PLEKHM1, PNISR, POLR1G, POLR3D, POT1, PPARGC1B, PPME1, PPP1R1A, PPP2R2A, PQBP1, PRCC, PRKACA, PRKRIP1, PRPF39, PRR7, PRUNE1, PSMG1, PSPC1, PSTK, PTK2, PTMS,
PTP4A1, PTPRF, PVRIG, PXN, RAB10, RAB6A, RAB7A, RABIF, RANBP1, RANBP3, RASGRP2, RBM10, RBM15, RBM33, RBM4B, RBM5, RBSN, RCC1L, RCOR1, RELA, RFC1, RICTOR, RIF1, RILP, RIT1,
RMI2, RMND5A, RNF123, RNF168, RNF181, RNF31, RPL13A, RPL15, RPL21, RPL23A, RPL35A, RPL36A, RPL6, RPL7L1, RPRD1B, RPS10, RPS2, RPSA, RRAGA, RRAGC, RRN3, RSRC2, RTTN, SACK1D, SAMD4B,
SAP130, SCG5, SCYL1, SDHAF2, SEPHS2, SERF2, SFTA2, SHOC2, SINHCAF, SLC25A10, SLC25A38, SLC35A2, SLC35B2, SLC39A10, SLC3A2, SLC4A7, SMG1, SMG8, SMIM3, SMIM7, SMURF2, SNAI2, SNRPA, SNRPD3, SOCS3,
SOS2, SOX9, SPACDR, SPECC1L, SPRR1B, SRRM2, STN1, STRIP1, STT3A, STT3B, STX4, SUMO2, SUZ12, SVBP, SYNPO2L, SZT2, TACC3, TADA2B, TAF6L, TBC1D10C, TBL1XR1, TCERG1, TEN1, TESMIN, TFAP4,
THOC6, TIE1, TLN1, TMEM130, TMEM41B, TMEM53, TMSB10, TNPO1, TP63, TRAF2, TRAPPC14, TRIP13, TRNAU1AP, TSC2, TSC22D2, TSEN34, TXNDC9, TXNRD1, TYRO3, UBALD2, UBC, UBE2H, UBE2S, UBE2V1, UBR5,
UCP3, UGCG, UNC45A, UNC50, UQCR11, VCL, VEZT, VPS26A, VPS4A, VPS52, VPS53, VPS54, WDR26, WDR36, WDR70, WDR83OS, WWTR1, YAP1, YTHDF2, YWHAZ, ZC3H10, ZC3H13, ZFC3H1, ZFP36L1, ZFP69,
ZFP69B, ZFR, ZFX, ZNF236, ZNF593, ZNF629, ZNF687, ZNF789, ZNRD2, ZW10

Gene set: EPLC-272H
